Organism: Mus musculus
Source: CellMarker 2.0
Tissue: Bladder mucosa
Condition: normal

Marker genes (1):
- Cspg4 (chondroitin sulfate proteoglycan 4): experiment (PMID 33953164)

Cell type: Mural cell, Bladder mucosa
Cell Ontology: CL:0008034
Papers: Single-cell analysis reveals urothelial cell heterogeneity and regenerative cues following cyclophosphamide-induced bladder injury. Cell death & disease 2021 (PMID 33953164)
